Organism: Homo sapiens
Source: Probes & Drugs

Targets (4):
- FLT4 (fms related receptor tyrosine kinase 4): inhibitor; biochemical pActivity 5.86
- NQO2 (N-ribosyldihydronicotinamide:quinone dehydrogenase 2): inhibitor; biochemical pActivity 5.67
- SIRT1 (sirtuin 1): biochemical pActivity 4.8
- SIRT2 (sirtuin 2): biochemical pActivity 4.55

Compound: Bisindolylmaleimide V
